Organism: Canis lupus familiaris
Source: Gene Ontology annotations
Aspect: molecular function
Evidence codes: IEA electronic annotation

Genes annotated directly: enables, IEA (5):
PRKCB, PRKCA, PRKCD, PRKCG, PRKCE

GO term: calcium,diacylglycerol-dependent serine/threonine kinase activity
Calcium-dependent catalysis of the reaction: ATP + a protein = ADP + a phosphoprotein. This reaction is activated in the presence of diacylglycerol and calcium.
Identifier: GO:0004698
Synonyms: calcium-dependent PKC activity; conventional protein kinase C activity
Parent terms: is a diacylglycerol-dependent serine/threonine kinase activity; is a calcium-dependent protein serine/threonine kinase activity
